regulation of DNA repair
Arabidopsis thaliana, Gene Ontology annotations

Any process that modulates the frequency, rate or extent of DNA repair.

Identifier: GO:0006282
Parent terms: is a regulation of DNA metabolic process; is a regulation of cellular response to stress
Regulates: regulates DNA repair
Child terms with annotated genes: negative regulation of DNA repair (1); positive regulation of DNA repair (5); regulation of double-strand break repair (10)
Aspect: biological process
Evidence codes: IBA biological aspect of ancestor; IEA electronic annotation; IMP mutant phenotype; ISS sequence or structural similarity

Genes annotated directly (9):
- ATRAD17 (RADIATION SENSITIVE 17): acts upstream of or within, IMP PMID:15165187 | involved in, IMP PMID:24207055
- EMB2757 (Transducin/WD40 repeat-like superfamily protein): involved in, IMP PMID:22345493
- RAD9 (cell cycle checkpoint control protein family): acts upstream of or within, IMP PMID:15165187
- ATR (Ataxia telangiectasia-mutated and RAD3-like protein): involved in, IMP PMID:24207055
- CRT1 (compromized recognition of TCV 1): involved in, IMP PMID:23250427
- PARG2 (poly(ADP-ribose) glycohydrolase 2): involved in, IEA; IBA
- AT3G13226 (regulatory protein RecX family protein): involved in, IEA
- AT2G20495 (Serine/Threonine-kinase): involved in, IBA
- TEJ (Poly (ADP-ribose) glycohydrolase (PARG)): acts upstream of or within, IMP PMID:26516022 | involved in, IEA; IBA

Genes annotated directly: involved in, ISS (6):
AT4G24970, AT5G13130, AT4G36270, DMS11, AT5G50780, CRH1

Further genes annotated to more specific terms (15):
- AT1G08390 (recQ-mediated instability-like protein)
- AT1G64253 (DEK carboxy-terminal domain protein)
- AT1G79950 (RAD3-like DNA-binding helicase protein)
- AT3G48710 (DEK domain-containing chromatin associated protein)
- AT4G26630 (DEK domain-containing chromatin associated protein)
- AT4G32960 (BRISC/BRCA1-A complex protein)
- AT4G32970 (BRISC/BRCA1-A complex protein)
- AT5G55660 (DEK domain-containing chromatin associated protein)
- AT5G63550 (DEK domain-containing chromatin associated protein)
- EYA (eyes absent-like protein)
- FDM1 (XH/XS domain-containing protein)
- FDM2 (XH/XS domain-containing protein)
- HEB2 (condensin-2 complex subunit H2-like protein)
- IDN2 (XH/XS domain-containing protein)
- INO80 (DNA helicase INO80-like protein)
